Transcription factor: THAP8 (THAP domain containing 8)
Species: Homo sapiens
Database: ChEA3 tissue library, urinary
Content: genes co-expressed with the factor in samples of this tissue

Co-expressed genes (300):
OXCT2P1, POM121B, BNIP3P33, TMEM185AP1, ABHD8, CHLSN, TMEM187, ZNF524, ZNF784, MCAT, MRPL43, ADCK1, CUTA, NEURL2, LDOC1, TEX11, KIAA2013, SFRP5, UCK1, ENKD1, SLC35A4, GEMIN8, TSR3, DOHH, CHID1,
ZNF837, RP1-228P16.1, MAF1, BOLA1, MRPS18A, TXN2, GPANK1, POLR2L, TMED1, YIF1A, VKORC1, SNX8, FBXL15, TUSC2, TMEM115, MANBAL, DAD1, MOSPD3, TRAPPC6A, NUDT16L1, FAM234A, TMEM203, RFXANK, SDHAF1, DNAJC30,
MLF2, ZFPL1, FIBP, BAD, POLR2E, SLC39A7, R3HCC1, C11orf68, NDUFB7, RP11-386D6.3, ZNF358, C1orf122, ENDOG, CAPNS1, G6PC3, SDF4, MUL1, BSG, AKT1S1, MEPCE, FBXW9, FAM174C, RNF181, NDUFA13, BORCS8-MEF2B,
TMEM9, GPR137, C6orf52, AGTRAP, CLUL1, DGCR6L, ALKBH7, ERG28, PRADC1, NUDT18, PRAF2, SHARPIN, AURKAIP1, LSM10, MCRIP1, NDUFA11, AGPAT1, MSRB2, LMAN2, MYPOP, TAF6, UBTD1, UQCR11, KRT10-AS1, PEMT,
ETV2, PHPT1, DOLK, GPAA1, NDUFA8, C19orf53, PNKD, EEFSEC, EMC6, PEX10, DPM2, NDUFA7, ECSIT, SDSL, GPKOW, ZNF865, TMUB1, CMC4, CPLANE2, POLR2J, MED16, B9D1, RTL8C, BRMS1, PIERCE1,
CYC1, DPM3, SSNA1, STX10, ARL2, JOSD2, CPTP, NAGLU, FAM174A, ATP6V1F, CIAO2B, BCKDK, TMEM14C, PDF, SNAPC2, NEIL2, NDUFS6, ATRAID, CDPF1, SLC33A2, ECI1, FDX2, NDUFB9, NELFB, CHMP1A,
NMRAL1, SWI5, ARF5, RHBDD2, SCAND1, THAP4, MRPS28, YIPF3, DMAC2, AIP, YIPF2, FOLR3, ADPRS, ACOT7, SERTAD3, NFKBIL1, HIGD2A, EDF1, TECR, NAXE, ISCA2, FBXL9P, DYNLRB1, TUSC1, CTD-3073N11.5,
UXT, LAMTOR1, TBCB, PIGT, TMEM179B, CDIPT, PSMC5, DYNC2I2, PXMP2, TSEN34, URM1, MED29, ZNRD2, UBXN1, HCG4P7, WBP2, BABAM1, CCDC106, MICOS13, TADA3, DMAC1, MRPS24, ZNF672, LYSET, SIRT3,
MRPL2, TTC1, TSSC4, NAPA, TREX1, BORCS6, RPP25L, SH3GL1, SUPT4H1, SF3B5, SLC35B2, NOSIP, ERP29, CLPP, ZFAND2B, VAC14, MRPL24, MRPL41, OXLD1, VPS28, PRKCSH, POMGNT2, COX4I1, GTF2H4, TMEM160,
SPATA24, CANT1, COA3, CHMP2A, TAF6L, ZC3H3, NDUFA2, ANTKMT, HSPBP1, ARAF, CISD3, TSR2, GPX4, B4GALT7, AC018755.16, RTL8B, NDUFS8, RNF187, TACO1, LAMTOR4, SMIM29, GSS, HEXIM2, CHCHD1, WDR18,
CDC26, CUEDC2, TMEM205, NDUFC2, NECAB2, TMEM14A, C16orf86, MGMT, PIP4P1, SART1, INTS5, SURF1, TMEM109, NHLRC4, RNF208, PGLS, PEX11G, ELOB, FAM241B, RABAC1, UQCRQ, ARMC7, SERPINA4, NDUFB8, PDAP1,
MRPL54, SGTA, PEX14, RTL8A, TMEM11, TIMM8B, COX14, PREB, RPP21, COPS7A, EHD1, NELFE, SLC39A3, TMEM186, HCFC1R1, ANAPC11, SDR39U1, ZNF511, MLST8, BANF1, DPCD, ZNF668, REPIN1, CALM3, PIH1D1
